Relations of Homo sapiens GID4 in curated interaction databases, through Pathway Commons

GID4 interacts with ADAMTS1 (BioGRID) [PMID 33961781]; ADCYAP1 (BioGRID) [PMID 26186194]; ARMC8 (IntAct/BioGRID) [PMID 27173435, 29911972, 31285494, 33961781, 34647674]; BAIAP2 (BioGRID) [PMID 33961781]; BMP1 (IntAct/BioGRID) [PMID 28514442, 33961781]; CBFA2T3 (BioGRID) [PMID 33961781]; CCDC106 (BioGRID) [PMID 33961781]; CCDC120 (IntAct/BioGRID) [PMID 28514442, 33961781]; CHRDL2 (BioGRID) [PMID 33961781]; COQ4 (BioGRID) [PMID 33961781]; CRIPTO (IntAct/BioGRID) [PMID 26186194, 28514442, 33961781]; CUTA (IntAct/BioGRID) [PMID 28514442, 33961781]; DDX50 (BioGRID) [PMID 33961781]; DIABLO (BioGRID) [PMID 33961781]; EMILIN3 (BioGRID) [PMID 33961781]; GCG (BioGRID) [PMID 33961781]; GCH1 (IntAct/BioGRID) [PMID 30833792]; GDF15 (BioGRID) [PMID 33961781]; GDNF (IntAct/BioGRID) [PMID 26186194, 28514442, 33961781]; GID8 (BioGRID) [PMID 33961781]; GLIPR1L2 (IntAct/BioGRID) [PMID 26186194, 28514442, 33961781]; GNLY (BioGRID) [PMID 33961781]; GPS2 (IntAct/BioGRID) [PMID 26186194, 28514442, 33961781]; HBP1 (BioGRID) [PMID 29911972]; HLA-DPB1 (BioGRID) [PMID 26186194, 33961781].
GID4 interacts with IKZF1 (BioGRID) [PMID 33961781]; IKZF3 (BioGRID) [PMID 26186194]; INSL6 (IntAct/BioGRID) [PMID 28514442, 33961781]; INSYN1 (BioGRID) [PMID 33961781]; JPH4 (IntAct/BioGRID) [PMID 28514442, 33961781]; KCTD6 (BioGRID) [PMID 33961781]; LAD1 (BioGRID) [PMID 33961781]; LECT2 (BioGRID) [PMID 33961781]; LILRB4 (IntAct/BioGRID) [PMID 28514442, 33961781]; LY6H (BioGRID) [PMID 33961781]; MAEA (IntAct/BioGRID) [PMID 27173435, 29911972]; MKLN1 (IntAct/BioGRID) [PMID 27173435, 31285494]; MMP13 (BioGRID) [PMID 33961781]; MMP7 (IntAct/BioGRID) [PMID 26186194, 28514442]; MOV10 (BioGRID) [PMID 22658674]; MPP2 (IntAct/BioGRID) [PMID 28514442, 33961781]; MRM2 (BioGRID) [PMID 33961781]; MRPL18 (BioGRID) [PMID 33961781]; MRPL39 (BioGRID) [PMID 26186194]; MRPL4 (IntAct/BioGRID) [PMID 26186194, 28514442, 33961781]; MRPS2 (BioGRID) [PMID 33961781]; MRPS23 (BioGRID) [PMID 33961781]; MRPS24 (BioGRID) [PMID 33961781]; NDUFS6 (IntAct/BioGRID) [PMID 28514442, 33961781]; NEU4 (IntAct/BioGRID) [PMID 28514442, 33961781].
GID4 interacts with NUP43 (BioGRID) [PMID 26912792]; PDGFD (IntAct/BioGRID) [PMID 28514442]; PDHB (BioGRID) [PMID 26186194]; PIGT (IntAct/BioGRID) [PMID 28514442, 33961781]; PRG2 (IntAct/BioGRID) [PMID 26186194, 28514442, 33961781]; PRG3 (IntAct/BioGRID) [PMID 28514442, 33961781]; PRICKLE3 (IntAct/BioGRID) [PMID 28514442, 33961781]; RANBP10 (IntAct/BioGRID) [PMID 27173435, 35271311]; RANBP9 (IntAct/BioGRID) [PMID 27173435, 31285494, 34383978, 34647674, 35271311, 35833506]; RMND5A (IntAct/BioGRID) [PMID 26186194, 27173435, 28514442, 29911972, 31285494, 33961781]; SLCO1A2 (BioGRID) [PMID 28514442, 33961781]; SLURP1 (BioGRID) [PMID 33961781]; SPON1 (BioGRID) [PMID 33961781]; TCEAL9 (BioGRID) [PMID 33961781]; TIGD5 (IntAct/BioGRID) [PMID 28514442, 33961781]; TNNT1 (BioGRID) [PMID 33961781]; TNNT3 (BioGRID) [PMID 33961781]; UBE2H (BioGRID) [PMID 33905682]; WDR26 (IntAct/BioGRID) [PMID 27173435, 29911972, 34647674]; WNT10A (BioGRID) [PMID 33961781]; ZMYND19 (BioGRID) [PMID 34647674].
GID4 is in a complex with ARMC8 (IntAct) [PMID 14681455, 33905682, 35682545]; GID8 (IntAct) [PMID 14681455, 33905682, 35682545]; MAEA (IntAct) [PMID 14681455, 33905682, 35682545]; MKLN1 (IntAct) [PMID 14681455, 33905682, 35682545]; RANBP10 (IntAct) [PMID 14681455, 33905682, 35682545]; RANBP9 (IntAct) [PMID 14681455, 33905682, 35682545]; RMND5A (IntAct) [PMID 14681455, 33905682, 35682545]; RMND5B (IntAct) [PMID 14681455, 33905682, 35682545]; WDR26 (IntAct) [PMID 14681455, 33905682, 35682545]; YPEL5 (IntAct) [PMID 14681455, 33905682, 35682545].